# Ganglioside GA2 (d18:1/26:0)

Organism: Homo sapiens
Source: Harmonizome dataset HMDB Metabolites of Enzymes
Set type: metabolite
Association: protein-metabolite associations by manual literature curation
Measurement: association by literature curation

Genes (10):
- ST3GAL5 (ST3 beta-galactoside alpha-2,3-sialyltransferase 5)
- GM2A (ganglioside GM2 activator)
- LCT (lactase)
- HEXB (hexosaminidase subunit beta)
- NEU1 (neuraminidase 1)
- NEU4 (neuraminidase 4)
- B4GALNT1 (beta-1,4-N-acetyl-galactosaminyltransferase 1)
- GLB1 (galactosidase beta 1)
- NEU2 (neuraminidase 2)
- HEXA (hexosaminidase subunit alpha)

Link: http://www.hmdb.ca/metabolites/HMDB04896
